microRNA set: Highly expressed in Neuron
Species: Rattus norvegicus
Database: miEAA, Cellular miRNAome Highly expressed mature

microRNAs (8):
rno-miR-21-5p, rno-miR-92a-3p, rno-miR-181a-5p, rno-miR-99a-5p, rno-miR-10b-5p, rno-miR-10a-5p, rno-miR-92b-3p, rno-miR-9a-5p
